Fuhrmann syndrome
Homo sapiens, Enrichr library Rare Diseases AutoRIF ARCHS4 Predictions

Set type: genes associated with a disease
Resource: https://amp.pharm.mssm.edu/geneshot/

Genes (200):
KRT75, NECTIN1, ACTN4, ALS2CL, ITGA6, WWC1, KLK7, SLC1A5, GRHL3, RP11-530N7.2, EIF3C, IFNWP19, CD70, EPHA2, TNS4, MYO1B, SLC12A8, CELSR1, NOTUM, ITGB6, SMARCA4, GJB3, FSCN1, GNAT3, DSC3,
PPL, CLUH, SLC7A5, PNLIPRP3, IRF6, ESRP1, KRT5, RHOD, C6orf132, TACSTD2, PLXNA1, MICALL1, LAMC2, FZD6, CRYBG2, AGRN, EPHB4, PTPRF, BNC1, ADGRF4, C1orf116, SND1, UPF1, PTK7, GJB2,
SFN, S100A14, H3C8, CALML3, SACK1H, DHX37, SEMA3F, HAS3, PPP1R13L, AHCY, KRT16, TENM2, KLF5, GJB5, GCN1, SDC1, LAMB3, H2BC17, ARHGEF34P, EIF4G1, CLCA2, IPO4, SERINC2, MYBBP1A, XRCC3,
SH2D4A, PPAN-P2RY11, PTGFRN, IRS1, DSG2, DSP, CPA4, COL7A1, MYO5B, TINAGL1, LAD1, PHRF1, PELP1, PCNX3, CDC42BPG, SLC7A1, YAP1, IFFO2, FAT2, CEP170B, SERPINB5, ZNF598, SAPCD2, INCENP, TRIM29,
KRT6A, ARHGEF5, SF3A3P2, DSG3, JAG2, H3C7, VAV2, CAPN1, UBE3C, FGFBP1, TCF3, STK24, CHPF, ST14, KRT6B, TRAP1, MSX2, SREBF2, ZNRF3, KRT14, IGFL3, PKP3, LSR, ANXA8, EFNB3,
PKP1, COL17A1, KRT16P3, SOX15, H2AC18, MTA2, TANC1, EIF3B, EDAR, MMP10, CARM1, SCRIB, ITGA2, CDH3, HR, MOGS, TPT1P1, AREG, ARHGEF16, BCAM, COPRS, IL20RB, KHSRP, TRIM28, RIPK4,
LMNB2, EFNB1, HCFC1, KLK5, FAT1, SEMA4B, ANXA8L1, CBLC, LRP5, ITGB4, PERP, FOXK1, PTBP1, BAIAP2L1, JUP, HMGB1P25, EVPL, TP63, URB1, FERMT1, GPR15, AMD1P2, LAMA5, AJUBA, ABCA12,
MST1R, GJB4, BAMBI, INTS1, L3MBTL4, CPOX, SPINT1, LAMA3, SLIT2, H2AC13, TNFRSF13B, ITPR3, FLNB, RP11-160N1.11, EEF2, RNF43, TRIM7, TCF20, SACK1G, IGFL2, CNOT12, GIPC1, GPR87, PTHLH, PLCH2
